Relations of Homo sapiens CNMD in curated interaction databases, through Pathway Commons

CNMD interacts with AGPAT1 (HPRD) [PMID 15174051]; APOA1 (IntAct/BioGRID/HPRD) [PMID 15174051]; APOC1 (HPRD) [PMID 15174051]; APOC3 (HPRD) [PMID 15174051]; APPL2 (IntAct/BioGRID) [PMID 25814554]; C1QA (HPRD) [PMID 15174051]; C1QC (HPRD) [PMID 15174051]; C3orf52 (IntAct/BioGRID) [PMID 32296183]; CLU (HPRD) [PMID 15174051]; CP (HPRD) [PMID 15174051]; CTSL (HPRD) [PMID 15174051]; DNTT (HPRD) [PMID 15174051]; FAM83C (HPRD) [PMID 15174051]; FGA (HPRD) [PMID 15174051]; FN1 (HPRD) [PMID 15174051]; FURIN (HPRD) [PMID 11323410]; HLA-DPA1 (BioGRID) [PMID 32296183]; HSH2D (IntAct/BioGRID) [PMID 25814554]; IGKC (HPRD) [PMID 15174051]; KRT1 (HPRD) [PMID 15174051]; KRT16 (HPRD) [PMID 15174051]; KRT9 (HPRD) [PMID 15174051]; MACF1 (HPRD) [PMID 15174051]; MOCOS (HPRD) [PMID 15174051]; MYC (IntAct/BioGRID) [PMID 21150319].
CNMD interacts with NLRP1 (HPRD) [PMID 15174051]; PDE4B (HPRD) [PMID 15174051]; POLR3G (HPRD) [PMID 15174051]; PTPN5 (HPRD) [PMID 15174051]; QDPR (HPRD) [PMID 15174051]; RABEPK (HPRD) [PMID 15174051]; SAFB2 (HPRD) [PMID 15174051]; SERTAD3 (HPRD) [PMID 15174051]; SETX (HPRD) [PMID 15174051]; SOCS4 (IntAct/BioGRID) [PMID 25814554]; TNS3 (HPRD) [PMID 15174051]; TREH (HPRD) [PMID 15174051]; TTR (HPRD) [PMID 15174051]; TXNDC2 (HPRD) [PMID 15174051]; ZBTB33 (HPRD) [PMID 15174051].